GO term: DNA clamp loader activity
Species: Danio rerio
Database: Gene Ontology annotations
Description: Facilitating the opening of the ring structure of the PCNA complex, or any of the related sliding clamp complexes, and their closing around the DNA duplex, driven by ATP hydrolysis.
Identifier: GO:0003689
Synonyms: DNA clamp loading ATPase activity
Parent terms: is a ATP-dependent activity, acting on DNA
Aspect: molecular function
Evidence codes: IBA biological aspect of ancestor; IEA electronic annotation

Genes annotated directly (4):
- rfc1 (replication factor C (activator 1) 1): enables, IEA
- rfc2 (replication factor C (activator 1) 2): contributes to, IBA
- chtf18 (CTF18, chromosome transmission fidelity factor 18 homolog (S. cerevisiae)): contributes to, IBA
- rad17 (RAD17 checkpoint clamp loader component): enables, IEA
